nephrotic syndrome, type 18
Homo sapiens, GenCC gene-disease validity submissions

Identifier: MONDO:0032581

Genes (1):
- NUP133 (nucleoporin 133): limited (autosomal recessive, Ambry Genetics); moderate (autosomal recessive, ClinGen) PMID:11564755 PMID:30179222; limited (unknown, Labcorp Genetics (formerly Invitae)) PMID:30179222; strong (autosomal recessive, PanelApp Australia) PMID:30179222
